Organism: Macaca mulatta
Source: Gene Ontology annotations
Aspect: cellular component
Evidence codes: IBA biological aspect of ancestor; IEA electronic annotation

Genes annotated directly (3):
- TRAPPC3L (trafficking protein particle complex subunit 3L): is active in, IBA
- TRAPPC3 (trafficking protein particle complex subunit 3): is active in, IBA
- PLEKHA8 (pleckstrin homology domain containing A8): is active in, IEA

Genes annotated directly: located in, IEA (30):
- ATP2C1 (ATPase secretory pathway Ca2+ transporting 1)
- BET1 (Bet1 golgi vesicular membrane trafficking protein)
- BOK (BCL2 family apoptosis regulator BOK)
- ERGIC3 (ERGIC and golgi 3)
- EXT1 (exostosin glycosyltransferase 1)
- EXT2 (exostosin glycosyltransferase 2)
- GOSR2 (golgi SNAP receptor complex member 2)
- MPPE1 (metallophosphoesterase 1)
- NDC1 (NDC1 transmembrane nucleoporin)
- NUCB1 (nucleobindin 1)
- PMEL (premelanosome protein)
- RAB18 (RAB18, member RAS oncogene family)
- RAB30 (RAB30, member RAS oncogene family)
- RHBDD2 (rhomboid domain containing 2)
- RNF183 (ring finger protein 183)
- SEC22B (SEC22 homolog B, vesicle trafficking protein)
- SLC39A7 (solute carrier family 39 member 7)
- TICAM2 (TIR domain containing adaptor molecule 2)
- TMED1 (transmembrane p24 trafficking protein 1)
- TMED2 (transmembrane p24 trafficking protein 2)
- TMED3 (transmembrane p24 trafficking protein 3)
- TMED5 (transmembrane p24 trafficking protein 5)
- TMED7 (transmembrane p24 trafficking protein 7)
- TMEM165 (transmembrane protein 165)
- YIPF1 (Yip1 domain family member 1)
- YIPF2 (Yip1 domain family member 2)
- YIPF3 (Yip1 domain family member 3)
- YIPF4 (Yip1 domain family member 4)
- YIPF5 (Yip1 domain family member 5)
- ZFPL1 (zinc finger protein like 1)

GO term: cis-Golgi network membrane
The lipid bilayer surrounding any of the compartments that make up the cis-Golgi network.
Identifier: GO:0033106
Synonyms: cis Golgi network membrane
Parent terms: is a bounding membrane of organelle; part of cis-Golgi network
